GOBP_ENDOCHONDRAL_BONE_GROWTH
Homo sapiens, MSigDB 2026.2.Hs, GO biological process

endochondral bone growth

Exact source: GO:0003416

Members (14):
- ATF2 (activating transcription factor 2)
- CER1 (cerberus 1, DAN family BMP antagonist)
- CTDSPL2 (CTD small phosphatase like 2)
- DDR2 (discoidin domain receptor tyrosine kinase 2)
- EVC (EvC ciliary complex subunit 1)
- FGFR2 (fibroblast growth factor receptor 2)
- FGFR3 (fibroblast growth factor receptor 3)
- NPPC (natriuretic peptide C)
- NPR2 (natriuretic peptide receptor 2)
- POR (cytochrome p450 oxidoreductase)
- RARG (retinoic acid receptor gamma)
- SOX9 (SRY-box transcription factor 9)
- STC1 (stanniocalcin 1)
- TSKU (tsukushi, small leucine rich proteoglycan)
